Organism: Drosophila melanogaster
Source: Gene Ontology annotations
Aspect: molecular function
Evidence codes: IEA electronic annotation

Genes annotated directly (2):
- Ae2 (Anion exchanger 2): enables, IEA
- Ndae1 (Na[+]-driven anion exchanger 1): enables, IEA

Further genes annotated to more specific terms (43):
- wwk (white walker)
- Ncc69 (sodium chloride cotransporter 69)
- CG10353 (uncharacterized protein)
- pHCl-1 (pH-sensitive chloride channel 1)
- ClC-b (Chloride channel-b)
- prt (portabella)
- SecCl (Secretory chloride channel)
- Best3 (Bestrophin 3)
- CG3638 (uncharacterized protein)
- subdued (subdued)
- Porin2 (Porin2)
- Grd (Glycine receptor)
- tty (tweety)
- CG12773 (uncharacterized protein)
- Best1 (Bestrophin 1)
- ClC-c (Chloride channel-c)
- Lcch3 (Ligand-gated chloride channel homolog 3)
- Clic (Chloride intracellular channel)
- Nha1 (Na[+]/H[+] hydrogen antiporter 1)
- Best2 (Bestrophin 2)
- alka (alkaliphile)
- SerT (Serotonin transporter)
- GPHR (Golgi pH Regulator)
- ort (ora transientless)
- Prestin (prestin)
- CG8916 (uncharacterized protein)
- HisCl1 (Histamine-gated chloride channel subunit 1)
- ClC-a (Chloride channel-a)
- CG17140 (uncharacterized protein)
- CG17139 (uncharacterized protein)
- NKCC (sodium potassium chloride cotransporter)
- Vmat (Vesicular monoamine transporter)
- CG10413 (uncharacterized protein)
- Rdl (Resistant to dieldrin)
- CG6938 (uncharacterized protein)
- GluClalpha (Glutamate-gated chloride channel subunit alpha)
- CG6927 (uncharacterized protein)
- kcc (kazachoc)
- pHCl-2 (pH-sensitive chloride channel 2)
- DAT (Dopamine transporter)
- Gat (GABA transporter)
- porin (porin)
- Best4 (Bestrophin 4)

GO term: monoatomic anion transmembrane transporter activity
Enables the transfer of a negatively charged ion from one side of a membrane to the other.
Identifier: GO:0008509
Synonyms: anion transporter activity
Parent terms: is a monoatomic ion transmembrane transporter activity
Child terms with annotated genes: monoatomic anion channel activity (31); chloride transmembrane transporter activity (39); monoatomic anion:monoatomic cation symporter activity (10); bicarbonate:monoatomic anion antiporter activity (1)
